Organism: Drosophila melanogaster
Source: Gene Ontology annotations
Aspect: biological process
Evidence codes: IBA biological aspect of ancestor; IMP mutant phenotype

Genes annotated directly (3):
- Lis-1 (Lissencephaly-1): involved in, IMP PMID:28837701
- DCTN1-p150 (Dynactin 1, p150 subunit): involved in, IMP PMID:28837701
- PlexB (Plexin B): involved in, IBA

Further genes annotated to more specific terms (14):
atl, chic, dsh, fz, Hr51, pk, Rac1, Seipin, shot, spas, spict, stan, Vang, Wnt5

GO term: positive regulation of axonogenesis
Any process that activates or increases the frequency, rate or extent of axonogenesis.
Identifier: GO:0050772
Synonyms: up regulation of axonogenesis; up-regulation of axonogenesis; upregulation of axonogenesis
Parent terms: is a positive regulation of cell projection organization; is a positive regulation of neurogenesis; is a regulation of axonogenesis
Regulates: positively regulates axonogenesis
Child terms with annotated genes: positive regulation of axon extension (14)
